PCDHB2 (Homo sapiens): relations recorded in curated interaction databases

PCDHB2 interacts with ARL1 (BioGRID) [PMID 35844135]; ARL14 (BioGRID) [PMID 35844135]; ARL4C (BioGRID) [PMID 35844135]; MYCN (BioGRID) [PMID 35013218]; PCDHB3 (BioGRID) [PMID 33961781]; PCDHGB1 (IntAct/BioGRID) [PMID 28514442, 33961781]; PCDHGB2 (BioGRID) [PMID 33961781]; RYK (BioGRID) [PMID 33961781]; SAR1A (BioGRID) [PMID 35844135]; UPK2 (BioGRID) [PMID 33961781].